Gene list: Pancreatic Neoplasms
Species: Homo sapiens
Database: Harmonizome dataset HuGE Navigator Gene-Phenotype Associations
Set type: phenotype
Association: gene-phenotype associations by automated GWAS curation
Measurement: genetic association by text-mining

Genes (431):
SELE, SMAD2, TOX3, IQGAP2, EIF3A, ACE, AMER1, XPA, TACC3, IGF2BP2, RELA, MTR, IL6, TFRC, U2AF2, CD86, MADD, MSH2, SMO, MTHFSD, FGFR3, HHEX, CA11, EPHA3, KDR,
CTLA4, TCF7L2, EPHX1, TIAM1, PTGS1, NF1, PALB2, CHCHD2P9, MTRR, IDE, RXRA, ABO, RRM2, MEN1, LSP1, BIRC5, PRLHR, LIG4, LAMA3, FYN, MPO, CMPK1, CDA, OGG1, NEK7,
ABCG2, SHH, HNRNPA1, SMAD4, TEX14, CHST3, FASLG, IDH1, JAK1, KRAS, SLC28A1, FANCA, YTHDC2, CTNNB1, COL18A1, AKT1, RB1, CYP2A13, AFP, SMARCB1, IGF2R, PLK2, HNF1B, ARID1B, WFS1,
CCR5, HNF1A, CYP2A6, KMT2C, BICD1, CASP8, IL2, PRSS1, AXIN2, RYK, MSH3, MLH3, FTO, PPARG, HSPA1B, FBXW7, MIR146A, PTEN, IL1B, KCNIP4, XRCC1, CDKN1A, TSPAN8, GLO1, BRIP1,
ZBED3, MLH1, BCRP1, CHRNA3, APEX1, FANCC, STK11, FUT3, GCKR, TAFA5, DCLK1, PTPN11, NAT1, ADH1B, PWAR1, FGFR4, KCNH2, FANCM, ADRB1, YPEL2, FUT2, ATXN2, OGT, IL18, PTPRT,
IDO2, FANCD2, SPINK7, MTNR1B, CDH1, XRCC2, IGF1R, CDC37, WT1, RAD51, PRKAR1A, ADH1C, NALCN, IGFBP1, SBF2, BACH1, SLC28A3, PLEKHA7, ZNRF3, UGT1A7, RAD51D, FAM3B, IGFBP3, MPL, ABCC1,
NPY, NRAS, ARAP1, CDKAL1, TLK2, UQCRFS1, SOD3, JAK2, SLC1A1, FANCF, IL4R, TP53BP1, HFE, LOC154449, ARNT, MDC1, FANCG, IGF2, TLE4, ERCC4, CCKBR, SLC29A1, ABCC3, TP53INP1, MIR196A2,
IL10, LINC-PINT, MAT1A, MCPH1, TSHR, IRS4, RBMX, PSG2, SLC36A1, MTHFR, IL4, CDKN2A, CYP1A1, PMS2, CASP9, IGFBP5, HIF1A, RBBP8, NOTCH1, ROCK1, MAPK8, BRCA2, ABCC5, CFTR, EVC,
RAD50, ATM, BRAF, CHEK2, EPC1, CDKN1B, HMGA2, IL17F, SF3B1, CDC16, TP53, GGT1, KLF14, CLSTN1, CEBPA, ADAMTS1, RUNX1, MSH6, PARP1, NR5A2, FGFR2, NF2, MIPEPP2, CYP1B1, CABLES2,
MGMT, DGKB, H19, APC, NFKB1, LIG3, TYMS, CLPTM1L, HLA-C, CDC123, CYP4F12, LOC285593, RAD54B, GC, RAD54L, CYP4F8, MRE11, ABCB1, CHEK1, MUTYH, GUCY2F, CDC73, SART1, PROX1, SIK3,
LINC00964, SMC6, F5, VEGFA, CTRB2, NTRK3, PRKCA, ABCC2, ZBED2, ADCY5, GNAS, SEM1, HK2, GATA1, FAT2, PVT1, ERCC2, DPYD, EZH2, CDK4, RNF43, POLB, CXCL8, DOCK7, NBN,
OR13C4, DCTD, B3GNT3, TREX1, HNF4G, SMAD3, GSTT1, RIPK1, PLCB1, SOD2, PDX1, SNW1, JAZF1, RECQL, CDKN2B, HYKK, PRC1, HMOX1, KCNJ11, CUBN, TNF, MAP2K1, MAP3K1, PPARD, UGT1A1,
ALDH2, MAGEA6, ABCC4, VHL, CYP2R1, PDGFRA, SYT9, CD14, EGF, CAPN10, CXCR2, RNASEL, HLA-B, PIK3R1, GSTA4, DPP6, FLT1, USP1, EXO1, LRP2, XPC, AGER, TUBG1, BRCA1, CYP17A1,
TERT, ZC3H7A, DUSP9, MAP2K4, ARID2, EGFR, NOP14, SEL1L, SLC16A4, ATR, ARPC1A, GSTM1, PALLD, CASR, ERBB2, RRM1, UGT1A9, CSF1R, PMS1, TGFB1, PON1, GSTP1, PTCH1, CAT, FANCE,
PPIP5K1, GNGT2, SERPINA3, BCL2L11, SUMO3, CYP24A1, GAA, NOTCH2, BCAR1, ADRB2, NQO1, SOCS3, FKBP5, BCL11A, RAB8A, ADGRB3, MDM2, PIK3CA, FANCL, NAT2, MET, ETAA1, MAPK8IP1, LUM, FUT6,
CYP1A2, INS, RET, AURKA, SULT1A1, NIN, RAD21, SLC30A8, GPI, XRCC3, ARID1A, ZFAND6, HLA-A, IGF1, GCK, IRS2, SPINK1, KCNQ1, SIGLEC1, ZIM2, ADIPOQ, NQO2, ADAMTS9, PRSS2, CTRB1,
TGFBR2, GFPT1, GPX1, SSTR5, BAP1, TP73, IRS1, CCL18, CYP2E1, TFF1, PRKAB1, HAVCR2, DCK, FLT3, HRAS, KIT, MMS19, IL10RB, PMS2P3, DAB2, DGKH, IFNG, GPSM2, THADA, PTGS2,
AGMO, FAS, SLC28A2, ZNF678, CCL5, TOPBP1
